lymph node T cell domain
Mus musculus, Alliance of Genome Resources curated wild-type expression

Identifier: EMAPA:37663
Parent terms: part of lymph node
Aspect: anatomical structure

Genes expressed here (1):
- Lmo4 (LIM domain only 4): (TS28, immunohistochemistry) PMID:15805422
